Cell type: Pericyte, Muscle
Species: Mus musculus
Database: CellMarker 2.0
Cell Ontology: CL:0000669
Papers: Reservoir of Fibroblasts Promotes Recovery From Limb Ischemia. Circulation 2020 (PMID 32820662) | NG2 proteoglycan is expressed exclusively by mural cells during vascular morphogenesis. Developmental dynamics : an official publication of the American Association of 2001 (PMID 11668599) | Role of pericytes in skeletal muscle regeneration and fat accumulation. Stem cells and development 2013 (PMID 23517218) | Cells of renin lineage are adult pluripotent progenitors in experimental glomerular disease. American journal of physiology. Renal physiology 2015 (PMID 26062877) | Computational reconstruction of the signalling networks surrounding implanted biomaterials from single-cell transcriptomics. Nature biomedical engineering 2021 (PMID 34341534) | Cell autonomous TGFβ signaling is essential for stem/progenitor cell recruitment into degenerative tendons. Stem cell reports 2021 (PMID 34822771)
Tissue: Muscle
Condition: normal

Marker genes (9):
- α-SMA: experiment (PMID 34822771)
- Mcam (melanoma cell adhesion molecule): reported as CD146; experiment (PMID 23517218, 26062877, 34341534)
- PDGFR-beta: experiment (PMID 23517218)
- Nt5e (5' nucleotidase, ecto): reported as CD73; experiment (PMID 26062877)
- Vcan (versican): reported as NG2; experiment (PMID 11668599)
- Rgs5 (regulator of G-protein signaling 5): experiment (PMID 34341534)
- Acta2 (actin alpha 2, smooth muscle, aorta): experiment (PMID 34341534)
- Pdgfrb (platelet derived growth factor receptor, beta polypeptide): experiment (PMID 32820662)
- Cspg4 (chondroitin sulfate proteoglycan 4): experiment (PMID 32820662)
